Organism: Homo sapiens
Source: miEAA, NPInter mature

microRNAs (1):
hsa-miR-106a-3p

microRNA set: AC009961.3
